Organism: Mus musculus
Source: PanglaoDB
Organ: GI tract
Germ layer: Endoderm

Canonical markers (34):
Ahr, Anxa5, Ccl20, Ccl6, Ccl9, Ctsd, Ctsh, Cxcl16, Cyba, Ehf, Fabp5, Fosl2, Foxp4, Gjb2, Gp2, Irf2, Irf6, Marcksl1, Mfge8, Mier3, Mtf1, Nfib, Nfic, Onecut2, Pglyrp1,
Rac2, Relb, Serpinb6a, Sox8, Spib, Tmprss2, Tnfaip2, Tulp4, Zfp553

Cell type: Microfold cells
